Organism: Homo sapiens
Source: Harmonizome dataset CTD Gene-Disease Associations
Set type: disease
Association: gene-disease associations by manual literature curation
Measurement: association by literature curation

Genes (1353):
CYP3A4, SLC22A2, TNF, CASP3, FOS, BCL2, KCNH2, ABCB1, IL6, CYP2D6, BDNF, BAX, REN, MAPK1, CAT, MAPK3, IL1B, CCL2, VEGFA, PRL, NOS2, SLC22A1, CYP1A2, EGR1, IFNG,
IL10, NR3C1, CYP2C19, RELA, FAS, AGT, DRD2, JUN, IL1A, CYP2C9, NPPA, NFKB1, DDIT3, TGFB1, VCAM1, PTGS2, IL2, SOD1, CXCL8, POMC, ABCB11, BCL2L1, CASP9, GSTP1, OPRM1,
ICAM1, MPO, HMOX1, CTNNB1, NUPR1, AVP, SERPINE1, NPPB, CYP3A5, CRH, MAPK8, CYP1A1, SLC22A3, EDN1, NPY, SLC6A4, NTRK2, CREB1, CASP7, CDKN1A, TP53, SOD2, HTR2C, TH, TAC1,
MMP2, AKT1, LHB, FASLG, PENK, UGT1A1, TIMP1, STAT3, CASP8, MYC, NOS3, HMGCS1, ASNS, MAPK14, GSK3B, LEP, ATP2A2, COL1A1, STAR, GFAP, GH1, CALCA, SREBF1, CYP1B1, NFKBIA,
EGFR, HTR1A, MYH7, CYCS, CCND1, ALB, CYP2C8, ABCC3, CYP2E1, CYP2B6, DRD1, MAOA, IGF1, PCNA, HTR2A, ABCC4, ADRB1, HSPA1A, PPARG, GJA1, OPRK1, ADRB2, ARC, CLU, VIM,
NR1I2, SLC22A7, INS, MMP9, PPARGC1A, ALDH1A1, ADIPOQ, ST13, INHBE, PARP1, NGF, DUSP1, GABRA1, ABCG2, ATF3, FASN, CXCL1, HSPA5, SLC2A3, TAGLN, CTSL, MAPT, IL4, SLC22A5, GAL,
COMT, NR0B2, APP, CTSD, COL3A1, FSHB, CRP, LPL, S100A8, ABCC2, F3, CXCL10, GAP43, CTSB, IGFBP1, FGF2, ASAH1, ODC1, CREM, HSP90AA1, FN1, HSPA8, ADRA1A, SPP1, BNIP3,
LSS, CD36, MSMO1, SULT1A1, GABRG2, ACTA2, PDYN, OXT, PRLR, NR3C2, PER1, DEPP1, CDKN1B, MCL1, FOSB, FABP1, CEBPB, GPT, WIPI1, CD44, VLDLR, TIMP2, EGR2, GDPD3, KLF4,
HSPB1, HOMER1, DRD3, CALR, PLAT, F2, CNR1, RGS2, CITED2, GLUL, MMP13, NOS1, MAOB, STMN1, GDNF, PPP1R1B, GADD45A, TRH, CAMK4, CCL5, CCL3, ID2, SLC6A3, CFLAR, ADCY7,
SERPINA3, ADRA1B, CXCL2, KRT8, CCND3, RGS4, HTR3A, CDH1, UBC, GNAI2, CES2, TGFB2, GSR, FADS2, CYP11A1, PDE4B, EIF4EBP1, MAP2, GAD1, TEK, APOE, TGFBR2, ABCC1, GPX1, GABRB3,
PRKCB, CCNA2, NRP1, IGFBP3, UGT2B17, NR1I3, BTG2, ATF4, CYBB, INHBA, FMO1, CDK2, APOB, TNFRSF1A, CAMK2A, ACHE, BCL2L11, DDIT4, CX3CL1, CASP12, NFE2L2, RYR2, ACE, MMP3, SYP,
OPRD1, SLC22A6, BMP4, GAD2, MKI67, TNFSF10, SLC3A2, JUNB, S100A9, HTR1B, SELL, GCLC, ATP1A1, GRIA2, ENC1, TLR4, STAT1, SDC4, MAPK9, HMGB2, BHLHE40, SGK1, SNCA, CEBPA, GRIA1,
TNFAIP3, ATF2, PLCB1, PRKCE, E2F1, CACNA2D1, DNAJB9, DBH, TAT, HGF, EPO, ADRA2A, RB1, CYBA, ACTB, EIF2S1, GRIN2A, HRK, CDK5, UGT1A6, TGFA, MBP, TSC22D1, PF4, CALM1,
HPCA, PER2, SERPINB1, HMGCS2, MARCKS, GNAS, PDIA3, PPARA, CCN1, EGR3, MYH6, COL1A2, DCN, AP1S1, OLFML3, G6PD, BAD, MTHFD2, TJP1, BID, ADRA1D, PTGS1, G6PC1, MIF, NFKBIZ,
ME1, BAK1, HCN4, EGF, KLF9, EIF5, GSTA2, IGFBP2, MT1A, CRYAB, TKT, PCK1, HSD3B2, KDR, SLC1A2, PTGDS, EFNA1, XBP1, MTOR, TRIB3, LCN2, S100A10, ASS1, LDLR, CSF2,
ITGB1, HERPUD1, GSTM1, IFRD1, B2M, HRH1, MDM2, GEM, UCP1, BBC3, UBE2C, NAMPT, SLC25A4, HPGD, ADRB3, CAPN2, C3, CD14, SLC22A4, GRIK2, MAP2K1, TEX261, IGF1R, FOSL2, PLG,
ALAS2, GRIA3, UCP2, CCNG1, EZR, PTK2B, CYB5A, SLC7A11, HPN, POR, NR1D1, SOCS2, F2R, SIGMAR1, STAT5B, INHA, RRM2, SERPINH1, CDK1, CCNE1, CTH, APOA1, PTEN, IL5, ECH1,
AGTR2, CASP1, CDKN2C, AFP, SLC23A2, PPP1R15A, DHFR, KCNJ3, CCNB1, EDNRB, GPX3, PRKACB, ADORA1, HSPA1B, RAMP1, GOT2, ADCY6, PDGFA, SPARC, SLC6A2, TGIF1, BCHE, TFRC, NR4A1, NES,
JUND, GALM, KRT23, NREP, GRM1, PDGFRB, TGFB3, HSPD1, CEBPD, DRD4, BACH1, TUBA4A, CXCR4, IL12B, HSPH1, ELF3, NEFH, CKB, CD74, ERRFI1, TNFSF11, BTG1, AKR7A3, GCG, CHAC1,
LEPR, PRKCA, PKM, SRC, TUBB, TNFRSF11B, GABRA4, CPT1A, MGP, CALB1, RARA, THBS1, ARG2, NOX4, ITPR1, APEX1, ARHGEF7, CD83, RAC1, SLC2A1, PLTP, EVI2A, VGF, SCD, EIF2AK3,
MMP1, PDIA6, LCK, CSNK2A1, CYP2A6, HSPE1, DNASE1, CFTR, SLC18A2, CBR1, CYP17A1, RHOB, SLC20A1, AIFM1, SERPINA6, GDF15, FNDC4, NHERF1, IRS1, BHMT, SRXN1, NR2F2, SERPINE2, CP, GATA3,
PGD, THY1, MUC1, OAT, IFI27, CYP19A1, XDH, EEF1A1, PHGDH, GSTO1, AGTR1, TPM1, S100A11, ECHS1, COL6A3, SLC17A6, FDFT1, CDC42, ERN1, GUSB, INSIG1, IL1RN, SLC2A4, HMGCR, SQLE,
BAG3, PSAT1, PDK4, HSD17B4, LOX, ACOT1, XIAP, ACO2, KRT19, HTR1D, ETS2, SDC2, LAMC2, PSMA5, RAMP2, SPON1, AQP4, C1QB, SLC1A5, SLCO2A1, LOXL1, HBEGF, ZEB1, ANXA3, CCNG2,
UGT2B7, HIF1A, IL12A, PPP3CA, ACTA1, PHYH, CYP27A1, GHR, CDC25B, NOCT, PVALB, GABRA2, UGT1A3, EIF4A1, ATP6V1A, PDGFB, KLF13, TRIM63, AR, STAT5A, CSTB, TPD52, CDK4, GRIN1, PLA2G4A,
S100A4, GSTA3, GSTT1, SMAD2, TSHB, HNF4A, DYNLL1, CDH11, CTSK, BECN1, ADORA2A, GABRD, CTPS1, LIN7B, ATP1A2, FCGR2B, FOXO1, APOA4, PGR, CTSS, EPHX2, CST3, ATP6V1B2, EPCAM, GAST,
PLCL1, FABP4, STIP1, CHUK, SLC12A3, SLC10A1, PSMB3, GABBR1, GUCY1B1, LMCD1, SRM, TFF3, BCL6, RPS6KB1, SMAD7, SLC19A1, SQSTM1, PRKCZ, FDPS, GADD45B, IL18, PLCD4, EFNB3, TIMM10B, CD151,
CLIC4, SLC40A1, TFDP1, ACTG2, ESR1, SLC1A1, TNFRSF10B, MAP1LC3B, GOT1, NTF3, RXRG, STC2, ALDH2, IER3, SERPINI1, INSR, CDKN1C, PRKCD, C1S, DNMT1, ANGPTL4, DNAJB1, GRIN2B, PSMB4, CAMK2B,
ADH4, BDKRB1, ITGAM, IGF2, CD68, PLCG1, HAL, EFHD1, ATP5F1D, HMGB1, MMP14, SLC22A9, FGFR1, EFNB1, CCNB2, POSTN, C1QA, TXNRD1, GPNMB, SERPINC1, ALAS1, FLT1, AGPAT4, EPHX1, INMT,
SLC13A2, NR4A2, PPP3R1, KLF15, HRAS, SLC6A6, HTRA1, LDHB, CGA, ZFP36L1, NOL3, VIP, CD47, RHEB, PLLP, SULT2A1, CMTM6, TK2, BIRC5, RELN, NCAM1, NUCLEOLIN, S1PR1, IFNGR1, GARS1,
PCTP, TFAP2A, UGT1A4, FCGR2A, GDF10, GZMA, PNPLA2, ALPL, S100B, IGFBP5, MEF2A, HSPB6, DUSP8, PDCD4, UCHL1, CD38, RTN4, EFNA2, NCF1, BIRC3, DPP4, SLC17A7, MACROH2A1, MAP3K8, ATF5,
RCAN1, PCSK6, MKNK2, IKBKB, ATP5F1B, FABP3, SELP, TTR, ADIPOR2, SLCO2B1, VASP, DNAJA1, PIM1, CALM2, NPY1R, ARHGDIB, CACNA1G, CCND2, HAO2, LZTFL1, SATB1, IDH2, ECI1, CASP2, FADD,
HIGD1A, CCT3, PHB1, DHCR24, DDC, OLR1, HSD11B1, MGMT, GSTM3, CHEK1, CXCL5, TNC, UNG, TSPO, YWHAQ, SLC13A3, KRT7, RRAS2, PCDH7, RBPMS, SRGN, HSF1, SERPINA12, RORA, POU5F1,
VAV2, SHMT1, NPTX2, NME2, NT5E, MCM7, SCARB1, COX5A, CD8A, ENPP2, EFEMP2, HMGN1, GNAT1, HPS1, HSD11B2, CDC20, ADORA3, PRKACA, ANXA2, DHRS3, PDLIM7, LY6E, NQO1, G0S2, HBB,
TSC22D3, KRT18, SLC38A2, ADA, GATA4, FKBP4, TOP2A, CSRP3, KNG1, CDC6, REM2, PPP2R2C, CFI, YWHAB, ADCYAP1, IFITM1, DUSP6, ARL4C, CCN4, NCALD, UGT1A8, VWF, NFKB2, LITAF, HDC,
PROC, LGALS1, CTSH, PYCARD, DGAT2, MAP2K2, TUBB3, GCLM, MEP1B, MLX, SARS1, NDUFA5, KCNJ6, FAM107A, PDIA4, MAP1B, LGALS3BP, GGT1, NME1, ZFP36, EEF2, GPX4, TRAF5, NEXN, DAP3,
PSMA1, TOB1, SLC16A6, TXNIP, NGFR, PECAM1, EEF1G, LUM, TMEM97, COX6C, ACOX1, UGT1A9, ADAMTS1, BDKRB2, TYMS, TUBA1A, CLK1, WARS1, COL5A2, CCK, ADORA2B, EIF4E, TK1, CASP4, NTNG1,
PTBP2, KCTD12, AADAT, CD53, FZD5, TANK, FOXP3, PPRC1, UBE2H, CHGA, GJB2, SLC22A8, PSMB1, NCOA3, GABRB1, GRM5, RPS6KA3, HTR7, MTR, ABCG1, EGFL6, CACNA1D, CRY1, MT2A, PSMB9,
CPE, CIDEA, MALAT1, PTGER2, ABCB4, TRHR, DENND2B, MXRA7, HSP90B1, NAT2, MAPKAPK2, TNFSF9, GRIN2C, SLC39A8, PSMC5, AVPR1A, THBD, JPT1, TCN2, C1R, CA2, PPM1A, ELOVL3, IL1R1, SESN2,
GAMT, SLC8A1, DUSP10, THRB, S100A14, ATP5F1E, ARRB1, EI24, LMO7, GFRA2, PELI1, TYROBP, KCNK1, PDCD5, APRT, PNPLA3, PKLR, RBP1, GJB1, ITGA2, MFGE8, NAP1L1, PPP2CA, FMO3, NCF2,
VDAC1, GSTM2, NFE2L1, NFATC3, EIF4B, ACTC1, ENO1, MAP1A, DCAF8, CUX2, SYTL2, TM6SF1, MAP2K6, MAGED1, SH3BGRL3, NR5A2, JAK1, SLC7A5, HSPA4, CDC34, CDKN2D, TCF7L2, CDK6, NPVF, ACACB,
LYN, SREBF2, EPRS1, CLPX, RDH10, ALDH18A1, NR2F6, FSCN1, BUB1B, CD4, CAPRIN1, KCNMA1, PECR, ACSS2, RPA2, DBP, E2F3, PRKCG, STAT4, SERINC1, BMP2K, DNAJC5, SIVA1, RAD17, CCN2,
CYP7B1, LDHA, TF, CYP26A1, FHL1, LEF1, CASP6, CRIP1, SPSB1, CDK7, ACLY, TIMP3, RAD51, RPL9, UQCR11, WNT5A, SNTG2, ACAT1, ALCAM, TIFA, KCND3, LPIN1, H2AX, GRK5, SLC5A3,
EIF1, CDA, ACSL6, WNT4, SMAD3, NDRG2, GPX2, GSTA5, EHHADH, PTK2, PRTN3, SLC32A1, CLK4, GRIK5, MED13L, SUB1, PHLDB1, PGM1, DLAT, AKAP12, HDAC1, ARNT, SLC27A2, PROM1, RPSA,
LAMB1, CACNA1C, LSP1, ANXA5, CD24, ITGB7, NPHS2, ABHD1, CAPZB, PDE10A, RASGRF1, PCCB, ATP5F1A, CYP4A11, FOLR1, GLS, RBL2, ACACA, RGS3, GPAT3, HNRNPH1, DPYSL2, MRC1, BSG, CELF2,
PGRMC1, PALLD, PDPK1, FBXL3, TGM2, ITGA6, SFPQ, OCLN, BCL6B, GMDS, DLG4, TCF7, RETREG1, EIF2B4, DCXR, HMBS, ENTPD5, FOXQ1, F8, CFD, FBN1, ACAT2, ACP5, PLAU, FGA,
AHR, SST, CCNF, PDK2, PSMD1, ANG, SPON2, CCT2, ENPP1, PIGA, GAS1, ADCY9, FLRT2, TRIM28, JAM2, GRB7, AMY1A, MAN2B2, FLNB, NELFA, AFMID, KCNG1, NEDD9, ACTG1, CFL1,
TCF4, SOX4, GSTA4, ACADM, SLC4A4, NPHS1, IHH, TDO2, IVNS1ABP, TUBB2B, RAB31, ANXA1, MYL9, ELK1, MRPS18B, GRK6, CSF2RA, CDH2, PDLIM3, BCKDHA, LY6D, CHKA, DNAJB6, ASPH, ANGPT2,
E2F2, GREB1, ANXA4, ABCC6, LIPC, HLA-A, IDI1, TNFRSF12A, CFB, TFAM, PFKFB3, SLC7A2, SLC9A3, GPM6A, MDK, MYO5B, PLSCR1, GCH1, NRG1, RAN, EMP1, PCK2, RXRA, SLC16A1, LAMB3,
BTG3, MTUS1, GRB10, TRAF2, USP2, CPN1, CTSE, PSMD8, MAP3K12, MMP7, SPHK1, PPP1R2, TJP3, PTGER4, HEXA, SLC20A2, COLEC12, ADAMTS9, ACOT4, KIFC2, ISLR, IL15RA, CNOT7, FKBP5, VDR,
ORM2, CAMK2D, ARRB2, SNAP25, PSMC4, RBBP4, GRB2, ACSL5, UGDH, HSD17B2, CD9, GSTA1, SELE, ALAD, IFI6, NAB1, UCK2, STXBP1, PTHLH, TMPO, TPM3, ERBB3, GNB1, PRKAA2, FOXO3,
CDC25A, PLPP3, GAS6, DUSP5, SLC49A4, FMN2, ITGB5, SFRP2, XPC, MT1E, SHH, KYNU, MYH10, GATA2, SLC2A2, SLK, NUP153, RAB8B, PLP1, GNAO1, GPLD1, DDR2, CRYM, HINT1, COX7B,
DKK1, TGFBI, PRDX2, IRF1, CES1, PEBP1, BAG1, PSMA4, UBE2I, MAL, NUCB2, CSK, SERPING1, GADD45G, KLF6, GSTT2, PDLIM2, ARHGEF3, HNRNPAB, NECTIN3, CYP39A1, PLAUR, UBL3, POLE4, GTPBP1,
RBMS3, TGFBR1, CREBBP, GRN, NUSAP1, DNMT3A, FKBP1B, ITGA1, STRA6, HOPX, IMPA1, ARHGAP18, ADAM17, ACADL, SERPINF1, BACE1, TUBB2A, ADD3, SP1, LGALS3, CD27, BLOC1S6, DNAJC15, ARHGAP45, AMFR,
MMP23B, GANAB, RCOR1, SOCS6, GPR88, SLC2A6, GSTZ1, BMAL1, IL33, CFH, PAPSS2, NFIX, FUBP1, UBA52, RASL11B, GNA12, UBE2D2, SLC7A8, CMPK2, TFDP2, SPTLC2, GALE, P4HA2, SON, PTP4A1,
LTF, ATM, SLC37A1

Gene set: Dizziness
An abnormal sensation of spinning while the body is actually stationary. (Human Phenotype Ontology, HP_0002321)
Link: http://ctdbase.org/detail.go?type=disease&acc=MESH:D004244
